Organism: Homo sapiens
Source: miEAA, HMDD precursor

microRNAs (7):
hsa-mir-21, hsa-mir-29a, hsa-mir-7-3, hsa-mir-29c, hsa-mir-210, hsa-mir-7-1, hsa-mir-7-2

microRNA set: Neurilemmoma
